Organism: Homo sapiens
Source: ChEA3 tissue library, hematopoietic
Content: genes co-expressed with the factor in samples of this tissue

Co-expressed genes (300):
RP11-332G1.1, RNF212B, SNRPGP14, HMGB1P35, AL137164.1, RPL23AP1, HNRNPA1P25, RP11-424E7.5, ZNF514, RP11-101O6.2, AC017083.2, MINDY2, WASHC4, ZFP82, CARF, PPP1R2P4, ATP6V1C1, RP11-2C24.5, GNMT, CASK, RPL26P30, SETP11, RP11-712C19.1, CDAN1, COG3,
CDK13, RP11-466G12.2, GUSBP9, RP11-632K20.2, MGST3, NIFKP2, AC083822.2, OR6R1P, RP11-2G1.2, RP11-204M4.2, UHRF2P1, RP11-380I10.2, RP11-453E17.4, FAR2P1, CUL1, RPL12P49, RP11-439M15.1, CYP26B1, TTLL6, C16orf86, FMO4, TERF1P5, PLXNA2, TAF11, GSTA7P,
CALY, AP000857.2, YIPF3, RP11-525G12.1, RP11-217F16.1, FUBP3, KRT18P61, RP11-643G16.4, NAA25, RPL39P36, PSCA, CNOT7, NFX1, AP1B1P2, RHNO1, CPO, RP11-262H14.11, UBE2Q2P4Y, UBE2Q2P5Y, INSC, ARSLP1, USP42, RP11-432B6.1, CNTN5, HSP90AB4P,
PHF3, ABHD13, CTD-2301A4.3, TMLHE, KLKB1, KIF28P, BANF2, KLHL2, ZNF449, RP11-361A23.2, FAM220A, NEIL1, ST8SIA3, DENND5B, KRT8P51, MAP1LC3B, MTR, CEP164P1, GNPAT, TMPRSS12, RP11-318G8.2, TG, MRPS15, TRIM39, ATP10D,
RBBP6, RP11-324J13.3, OARD1, SOX18, SLC68A2P, CH17-184J24.1, REXO2, RP11-386D6.3, SLC39A9, AP4B1, MOSMO, PRELID3BP11, CCDC171, AC108059.2, RPS29P22, USP32P2, PPP1R26P1, CALCOCO2, SNX18P3, HCG4P11, AC073264.6, TULP3, CTC-287O8.1, SLC9A3, ANKRD39,
APOC1P1, PKIA, SAR1B, EEF1A1P3, SYBU, RP11-534I8.1, MTCO2P19, AC009977.1, RP11-514P8.6, RP11-75L1.2, VAV3, CDCA7L, ANKS3, CCDC77, SLC35D2, RP5-1049N15.2, ZNF587, P2RX6P, CLEC19A, CBX5P1, LCN10, AC023283.1, INSIG2, RP11-169L17.3, AC017081.1,
AC017081.3, CSNK1E, RP11-481E4.1, SLC30A7, CASP9, AC005351.1, RP11-307L3.2, CRYZL1, PAK1IP1, IGBP1P3, AP1B1P1, GAPDHP42, RP11-949J7.8, HOMEZ, RP11-83J16.1, CTD-2036J7.1, CTD-2139B15.1, UPK3BL1, DNAJC7, AF224669.3, SPTLC1, FAM43B, LGALS14, HMGN1P26, TBK1,
SF3B1, IGKJ1, ACVR2A, WDFY2, RP11-212P7.1, H3P12, MAP4K3, RPL38P1, UTP20, ZGLP1, PDSS1, RAB39A, MEP1AP4, LANCL1, C20orf96, HRH4, RP13-104F24.3, SLC26A3, CTD-2319I12.10, RB1CC1, TSLIG3B, RP11-402L1.12, LNPK, RP11-665E10.1, ACTL6A,
PARP4P3, KMT2C, SYNC, CNIH4, SLC38A6, RPL31P11, PIAS1, NUP88, RP11-274J2.1, ACKR1, GTF2IP11, EID2B, RP11-482L11.1, AL136097.1, ZC3H7A, GTF2A1, PABPC3, MS4A5, MTCO1P19, OR13I1P, SCAI, RPS26P47, RP11-57G10.1, MYO16, MRPS17,
MMD, RRN3P1, RP3-419C19.2, PARP4, IFIT3, IL15RA, SUOX, EPGN, ISLR2, ADH6, PARD6B, VCF2, DUSP16, NOP58, EBAG9, AC009963.6, HMGB1P48, CYCSP20, CWF19L2, NPHP3, RPL26L1, FAM220BP, CSTL1, PGBD3, SGCE,
RP11-3M1.3, RP11-397J20.1, RP11-613F22.6, AFF3, ST3GAL6, MRPL32, PRKCQ, PHACTR1, AL365202.1, SLC16A9, SPMIP2, PCF11, SLC20A2, RMC1, CDKAL1, MTND4P30, NUDT10, NXPE3, LRIG1, MAGI3, PARG, AC002429.5, CHRDL2, ZNF789, MTHFD2L,
AC074367.1, OR7E55P, FER1L4, ART2P, RP11-266L9.1, CTC-428G20.1, RP5-1136G13.1, PSMA5, NUDT5, RANBP6, ZNF154, PLAGL2, TAS2R38, ARHGAP42P5, SMAD4, ELL, PALM, ZNF567, HID1, ASIC4, C2orf15, WNK4, IGDCC3, ZNF148, PAEP

Transcription factor: NKRF (NFKB repressing factor)
